Relations of Homo sapiens E2F8 in MSigDB transcription factor motif sets, through Pathway Commons

E2F8 has its expression controlled by CEBPG; CUX1; E2F1; E2F4; FOXO4; MAX; MAZ; MEIS1; MYC; MYCN; NFE2L1; RB1; TFDP1; TFDP2; ZEB1.